Relations of Homo sapiens ZYX in MSigDB transcription factor motif sets, through Pathway Commons

ZYX has its expression controlled by MYB; PITX2; STAT5A; STAT5B.